# ATPase-coupled polar amino acid-transporter activity

Organism: Pseudomonas aeruginosa PAO1
Source: Gene Ontology annotations
Aspect: molecular function
Evidence codes: IEA electronic annotation; ISS sequence or structural similarity

Enables the transfer of a solute or solutes from one side of a membrane to the other according to the reaction: ATP + H2O + polar amino acid(out) = ADP + phosphate + polar amino acid(in).

Genes annotated directly (1):
- hisP (histidine ABC transporter ATP-binding protein HisP): enables, IEA; ISS

Identifier: GO:0015426
Synonyms: ATP-dependent polar amino acid-transporter activity; polar amino acid uptake transporter activity; polar amino acid-importing ATPase activity; polar-amino acid-importing ATPase activity; polar-amino acid-transporting ATPase activity
Parent terms: is a ABC-type amino acid transporter activity
